Organism: Homo sapiens
Source: miEAA, GO Annotations indirect mature

microRNAs (194):
hsa-miR-24-2-5p, hsa-miR-103a-2-5p, hsa-miR-382-5p, hsa-miR-5688, hsa-miR-15b-5p, hsa-miR-593-3p, hsa-miR-5011-5p, hsa-miR-1305, hsa-miR-3977, hsa-miR-4798-3p, hsa-miR-363-5p, hsa-miR-490-3p, hsa-miR-5692c, hsa-miR-155-5p, hsa-miR-130a-3p, hsa-miR-410-3p, hsa-miR-6755-3p, hsa-miR-17-5p, hsa-miR-4512, hsa-miR-552-5p, hsa-miR-377-5p, hsa-miR-204-5p, hsa-miR-513a-3p, hsa-miR-374a-5p, hsa-miR-103a-3p,
hsa-miR-548t-5p, hsa-miR-409-3p, hsa-miR-548z, hsa-miR-106a-5p, hsa-miR-8073, hsa-miR-548g-5p, hsa-miR-7515, hsa-miR-548h-3p, hsa-miR-30c-5p, hsa-miR-4719, hsa-miR-766-3p, hsa-miR-93-3p, hsa-miR-6792-5p, hsa-miR-877-3p, hsa-miR-589-5p, hsa-miR-3666, hsa-miR-296-5p, hsa-miR-214-3p, hsa-miR-424-5p, hsa-miR-30e-5p, hsa-miR-3606-3p, hsa-miR-1247-3p, hsa-miR-192-5p, hsa-miR-3978, hsa-miR-548bb-3p,
hsa-miR-106b-5p, hsa-miR-513c-3p, hsa-miR-520g-3p, hsa-miR-6791-3p, hsa-miR-3192-5p, hsa-miR-3924, hsa-miR-7-2-3p, hsa-miR-20b-5p, hsa-miR-515-3p, hsa-miR-200b-3p, hsa-miR-30b-5p, hsa-miR-5689, hsa-miR-506-5p, hsa-miR-497-5p, hsa-miR-4496, hsa-miR-138-5p, hsa-miR-338-5p, hsa-miR-301b-3p, hsa-miR-3156-3p, hsa-miR-519e-3p, hsa-miR-222-5p, hsa-miR-4295, hsa-miR-548n, hsa-miR-665, hsa-miR-6851-5p,
hsa-miR-148b-3p, hsa-miR-6868-5p, hsa-miR-146b-5p, hsa-miR-203a-3p, hsa-miR-20a-5p, hsa-miR-335-5p, hsa-miR-1296-5p, hsa-miR-15a-5p, hsa-miR-885-3p, hsa-miR-1260b, hsa-miR-615-3p, hsa-miR-5680, hsa-miR-6829-3p, hsa-miR-324-3p, hsa-miR-186-5p, hsa-miR-660-3p, hsa-miR-548x-5p, hsa-miR-323a-3p, hsa-miR-7847-3p, hsa-miR-875-3p, hsa-miR-30a-5p, hsa-miR-193b-3p, hsa-miR-495-3p, hsa-miR-16-5p, hsa-miR-4251,
hsa-miR-25-3p, hsa-miR-194-5p, hsa-miR-4685-5p, hsa-miR-3680-5p, hsa-miR-152-3p, hsa-miR-22-3p, hsa-miR-519b-3p, hsa-miR-324-5p, hsa-miR-6799-5p, hsa-miR-4324, hsa-miR-29c-3p, hsa-miR-124-3p, hsa-miR-218-5p, hsa-miR-519c-3p, hsa-miR-5692b, hsa-miR-4422, hsa-miR-369-3p, hsa-miR-4782-5p, hsa-miR-1260a, hsa-miR-31-5p, hsa-miR-520h, hsa-miR-34a-3p, hsa-miR-4477a, hsa-miR-24-1-5p, hsa-miR-21-5p,
hsa-miR-548e-5p, hsa-miR-454-3p, hsa-miR-516b-5p, hsa-miR-1915-3p, hsa-miR-26b-5p, hsa-let-7a-5p, hsa-miR-152-5p, hsa-miR-125b-1-3p, hsa-miR-570-3p, hsa-miR-513a-5p, hsa-miR-195-5p, hsa-miR-548aj-5p, hsa-miR-6837-5p, hsa-miR-7153-5p, hsa-miR-519d-3p, hsa-miR-215-5p, hsa-miR-526b-3p, hsa-miR-940, hsa-miR-1273c, hsa-miR-4503, hsa-miR-6086, hsa-miR-5580-3p, hsa-miR-130b-3p, hsa-miR-6128, hsa-miR-301a-3p,
hsa-miR-3918, hsa-miR-190a-3p, hsa-miR-6764-5p, hsa-miR-96-5p, hsa-miR-519a-3p, hsa-miR-1246, hsa-miR-1277-5p, hsa-miR-548ac, hsa-miR-627-3p, hsa-miR-302a-5p, hsa-miR-148a-3p, hsa-miR-3658, hsa-miR-30d-5p, hsa-miR-19b-3p, hsa-miR-651-3p, hsa-miR-548d-3p, hsa-miR-188-3p, hsa-miR-6838-5p, hsa-miR-423-5p, hsa-miR-5706, hsa-miR-548f-5p, hsa-miR-326, hsa-miR-210-3p, hsa-miR-33b-3p, hsa-miR-374b-5p,
hsa-miR-1299, hsa-miR-6504-3p, hsa-miR-877-5p, hsa-miR-580-5p, hsa-miR-550b-3p, hsa-miR-892c-5p, hsa-miR-601, hsa-miR-221-5p, hsa-miR-7-1-3p, hsa-miR-380-5p, hsa-miR-93-5p, hsa-miR-4790-3p, hsa-miR-6134, hsa-miR-34b-5p, hsa-miR-146a-5p, hsa-miR-548az-5p, hsa-miR-3689d, hsa-miR-708-5p, hsa-miR-6880-5p

microRNA set: negative regulation of activated T cell proliferation (GO:0046007)
